Collagenous colitis
Homo sapiens, Enrichr library Rare Diseases AutoRIF ARCHS4 Predictions

Set type: genes associated with a disease
Resource: https://amp.pharm.mssm.edu/geneshot/

Genes (200):
NCF2 EFHD2 AOAH NFKB2 TNFSF10 TMBIM1 DTX3L CASP5 HLA-E TNFAIP2 ADGRE5 EMILIN2 GRN ADAM8 SOD2 LACTB FCGRT TYMP WAS SIGLEC9 TICAM1 ARRB2 CTSH STX11 C5AR1
CTSS IL10RA CXCL16 TRIM25 VAV1 PPP1R18 CD53 SLC2A6 HLA-A CYTH1 GPSM3 ZC3H12A STXBP2 ZNFX1 NCF1B PSAP HK3 LITAF PILRA TNIP1 IL13RA1 SLAMF7 NOD2 HLA-B GBP2
CSF1R CYTH4 GPR132 CD14 CLEC4E BCL3 SECTM1 CD40 CCRL2 TLR4 NADK SIRPA HCLS1 SUSD6 IRF9 MAN2B1 TNFRSF1B UNC93B1 RELB PARP12 TOM1 IFNGR2 THEMIS2 ITGAM PRKCD
LCP1 RIPK1 LGALS9 LILRB2 EHBP1L1 ELF4 IFIH1 ADGRE2 LILRB1 RHOG FOSL2 LRRC25 SOCS3 DRAM1 CHST15 ELL MMP19 AQP9 CCR5 NFKB1 IL6R IL17RA LILRA6 LILRB4 CTSZ
HELZ2 TNFAIP8 IFI30 LYN OGFR CSF2RB LRP10 C1QC IRF1 CEBPB NINJ1 ACSL1 PIK3AP1 AMPD3 TNFRSF14 GPR84 APOL3 LCP2 MAPKAPK2 LILRB3 ARHGAP30 IRAK2 STK40 NCF1C EHD1
VASP DHX58 PLCB2 TLR8 C3AR1 NCF1 PARP10 ARHGAP27 SIGLEC1 ADORA2A MPEG1 MGAT1 CD4 FLVCR2 RNF19B TRAF1 SMAP2 TYROBP MX2 CD163 MVP N4BP1 STAT6 CCR1 PLEKHO2
SPI1 TEP1 APOL6 GRAMD1A SBNO2 IL1RN ITGAX MYD88 MYO9B SLC43A2 PPM1M ARAP1 TLR2 SRC CD274 VSIR SLC7A7 HCK OSCAR FMNL1 SQOR RPS6KA1 PFKFB3 PLAUR SLC15A3
KCNQ1 ADA2 TAP1 APOBR NPL MOB3C CD68 TMEM127 NFAM1 MYO1F OASL RASSF5 FGR CYBB AP5B1 PIK3R5 TCIRG1 GNAI2 FCER1G LAPTM5 PARP14 PTAFR IRF5 GMIP ICAM1
